Organism: Homo sapiens
Source: GenCC gene-disease validity submissions

Genes (1):
- KCNA2 (potassium voltage-gated channel subfamily A member 2): strong (autosomal dominant, Labcorp Genetics (formerly Invitae)) PMID:17634333 PMID:22612818; definitive (autosomal dominant, G2P) PMID:25751627; strong (autosomal dominant, PanelApp Australia) PMID:29050392

Disease: developmental and epileptic encephalopathy, 32
Identifier: MONDO:0014607
